Hepatitis B infection
Homo sapiens, PTMsigDB

Category: WikiPathways pathway sites

Proteins with sites that go up (9):
- AKT1 (AKT serine/threonine kinase 1): T308 up; T450 up; S473 up
- AKT2 (AKT serine/threonine kinase 2): S474 up; T309 up
- AKT3 (AKT serine/threonine kinase 3): T305 up
- IKBKB (inhibitor of nuclear factor kappa B kinase subunit beta): S177 up; S181 up
- IKBKG (inhibitor of nuclear factor kappa B kinase regulatory subunit gamma): Y374 up; S377 up
- MAP2K1 (mitogen-activated protein kinase kinase 1): S218 up
- MAP2K2 (mitogen-activated protein kinase kinase 2): S226 up
- MAPK1 (mitogen-activated protein kinase 1): Y187 up; T185 up
- MAPK3 (mitogen-activated protein kinase 3): Y204 up; T202 up

Proteins with sites that go down (1):
- BAD (BCL2 associated agonist of cell death): S75 down
